Gene set: TG(20:4(5Z,8Z,11Z,14Z)/20:3(5Z,8Z,11Z)/18:3(9Z,12Z,15Z))
Species: Homo sapiens
Database: Harmonizome dataset HMDB Metabolites of Enzymes
Link: http://www.hmdb.ca/metabolites/HMDB54148
Set type: metabolite
Association: protein-metabolite associations by manual literature curation
Measurement: association by literature curation

Genes (34):
- MOGAT1 (monoacylglycerol O-acyltransferase 1)
- DGAT1 (diacylglycerol O-acyltransferase 1)
- APOA5 (apolipoprotein A5)
- DGAT2 (diacylglycerol O-acyltransferase 2)
- LIPE (lipase E, hormone sensitive type)
- CD36 (CD36 molecule (CD36 blood group))
- P4HB (prolyl 4-hydroxylase subunit beta)
- PNLIP (pancreatic lipase)
- CPT2 (carnitine palmitoyltransferase 2)
- CPT1A (carnitine palmitoyltransferase 1A)
- MOGAT2 (monoacylglycerol O-acyltransferase 2)
- PNLIPRP2 (pancreatic lipase related protein 2 (gene/pseudogene))
- LIPF (lipase F, gastric type)
- MOGAT3 (monoacylglycerol O-acyltransferase 3)
- CES1 (carboxylesterase 1)
- SLC27A1 (solute carrier family 27 member 1)
- MTTP (microsomal triglyceride transfer protein)
- APOE (apolipoprotein E)
- LIPG (lipase G, endothelial type)
- LIPC (lipase C, hepatic type)
- MGLL (monoglyceride lipase)
- PNPLA4 (patatin like domain 4, phospholipase and triacylglycerol lipase)
- APOB (apolipoprotein B)
- LIPA (lipase A, lysosomal acid type)
- APOA4 (apolipoprotein A4)
- PNLIPRP1 (pancreatic lipase related protein 1)
- CPT1B (carnitine palmitoyltransferase 1B)
- CEL (carboxyl ester lipase)
- APOA1 (apolipoprotein A1)
- LPL (lipoprotein lipase)
- APOC3 (apolipoprotein C3)
- CETP (cholesteryl ester transfer protein)
- PLB1 (phospholipase B1)
- PNPLA3 (patatin like domain 3, 1-acylglycerol-3-phosphate O-acyltransferase)
